GOBP_REGULATION_OF_SYNAPSE_STRUCTURE_OR_ACTIVITY
Homo sapiens, MSigDB 2026.2.Hs, GO biological process

regulation of synapse structure or activity

Exact source: GO:0050803

Members (305):
ARHGAP4 PPFIA2 FZD1 UBE2M GRID1 SYNDIG1 LATS1 RTN4R LZTS3 DKK1 PGRMC1 MIR431 C1QL1 CUX2 SRPX2 RAC3 MUSK PSEN1 SETD5 RAPGEF2 NEGR1 ARHGEF15 CAMK2B SEMA3F DRD2
SEMA7A ROCK1 ICAM5 WNT5A SENP1 CRTAC1 SMAD3 PLPPR4 AGO2 AGRN DLGAP4 LRRTM2 ITSN1 LRFN1 NUMBL PTPN13 PDXP S1PR2 PTPRD CLSTN2 IGSF9 CDH8 NECTIN3 FCGR2B MIR30B
WNT7A PUM2 NCKIPSD IL1RAPL2 NEURL1 EEF2K CDK5 SLITRK2 APOE ABL1 LRFN4 NEUROD2 IL10 OXT RAB17 TANC1 MAPRE3 NRXN1 NLGN3 CCDC141 SNCA LZTS1 NTN1 ITGB1 CFL1
FYN GPR158 TNF LRRC4C TUBA1A SRCIN1 LIN7B DAG1 PRICKLE2 LSAMP SEMA4A NEDD9 SLC30A1 YWHAZ ARF6 CDC20 DISC1 DBN1 EPHB3 LRRTM3 SDC2 ADAM10 CTTNBP2 LRFN3 GRIN2B
CLSTN3 SRGAP2C RAC1 MDGA1 IGLON5 CLSTN1 PAFAH1B1 PTPN1 EFNA1 CRIPT SRGAP1 NAE1 FAM107A CHRNB2 NEDD8 CAMK1 IL1RAPL1 FARP1 NLGN2 ARMCX5-GPRASP2 PPP1R9B PRMT8 ADAM22 GNA13 LRFN2
ADNP SLC17A6 DHX36 ABHD17B CHRNA7 STRN4 LRRC4B PRICKLE1 CARMIL3 EGLN1 MYCBP2 DOCK1 CPEB3 SARM1 PTPRO PCDH8 IL10RA NEDD4 LIN7C DAB1 RELN SLC17A8 KLK8 NEDD4L WASL
EPHA4 LRRK2 GPM6A CRMP1 ARHGAP22 TRIM47 TREM2 DLG4 ANAPC2 CACNA2D3 GHSR INS RHOA DCTN1 ABI2 CDKL5 PRNP LRP8 SPARC DOCK10 SLITRK4 CDH2 ARHGAP44 MEF2C RTN4
GPC4 SRGAP2B CNTNAP1 ADGRB3 VANGL2 ZDHHC17 VPS35 DOCK4 AGAP1 SLITRK3 MDGA2 SNX27 IL1RAP MARK1 SLITRK6 CYFIP2 ABHD17A GHRL CASKIN1 ADAM23 FGF7 GRM5 VSTM5 PRKCA ASIC2
CAPRIN1 TLR2 CBLN1 SIPA1L1 WNT3A TANC2 PDZD11 STAU2 SRGAP2 DAB2IP ABHD17C BDNF RHOG SRGAP3 ZDHHC15 BAIAP2 CDK5R1 EIF4G1 ABI3 SEMA4D CDC42 SLC12A5 PDLIM5 SYBU NGEF
MAP1B AKT1 AMOT IGSF11 DTNBP1 KCNK13 ROBO2 IQSEC2 LIN7A SLC17A7 HOMER1 NECTIN1 GRID2 RHOB ARF4 PLXNC1 C1QL2 SIGMAR1 UBE3B SEMA4C PPT1 RAP2A OPCML OGT LRP4
LHFPL4 ZDHHC8 SPARCL1 CHD4 GPRASP3 SLC18A3 DVL1 ASIC1 LILRB2 EPHA7 HTR4 NTNG2 ARHGAP32 SLIT1 CYFIP1 CNTNAP4 GRIN3A NLGN1 EPHB2 RPS6KA5 NEFL CLN3 LRFN5 DLG5 ZNF804A
TUBB ARC FGF22 ST8SIA2 STX1B FRMPD4 SLITRK1 THBS2 PTPRS SHANK3 NRP2 EPHB1 ARHGAP33 PTK2B KIF1A CTNNA2 NLGN4X KIF5B NRN1 APP EFNA5 CAPRIN2 ZMYND8 SLITRK5 VCP
NTM DACT1 CAMKV CTNNB1 LGI1
